Organism: Homo sapiens
Source: GeneSigDB
Tissue: Lymphoma
Study organism: Human
Platform: affy_U133A_2
Source paper: PMID 16373702, Table31

Genes (9):
- CORO1A (coronin 1A)
- UBD (ubiquitin like modifier D)
- RAC2 (Rac family small GTPase 2)
- CCL18 (C-C motif chemokine ligand 18)
- MAP4K1 (mitogen-activated protein kinase kinase kinase kinase 1)
- CCL5 (C-C motif chemokine ligand 5)
- PSMB8 (proteasome 20S subunit beta 8)
- PPP1R16B (protein phosphatase 1 regulatory subunit 16B)
- LYZ (lysozyme)

Signature: Lymphoma_Mahadevan05_11genes
Table 3. Overexpressed genes common to PTCL-NOS and DLBCL compared with normal peripheral blood T cells  peripheral blood B cells  and lymph node
